Cell type: Differentiated cells, Embryos
Species: Danio rerio
Database: singleCellBase
Subtypes: Differentiating retinal cells
Papers: A single-cell transcriptome atlas for zebrafish development
Tissue: Embryos

Markers, PMID 31782996 (6):
crx, foxn4, hes2.2, neurod1, Ntoh7, otx2b
